protein import into peroxisome matrix, substrate release
Mus musculus, Gene Ontology annotations

The process by which the cargo protein is released into the peroxisomal matrix, following translocation across the membrane.

Identifier: GO:0044721
Parent terms: is a protein-containing complex disassembly; part of protein import into peroxisome matrix
Aspect: biological process
Evidence codes: IEA electronic annotation; ISO sequence orthology; ISS sequence or structural similarity

Genes annotated directly (5):
- Pex12 (peroxisomal biogenesis factor 12): acts upstream of or within, ISO
- Pex5 (peroxisomal biogenesis factor 5): involved in, ISS; ISO
- Pex14 (peroxisomal biogenesis factor 14): involved in, IEA; ISO
- Pex2 (peroxisomal biogenesis factor 2): acts upstream of or within, ISO
- Pex10 (peroxisomal biogenesis factor 10): acts upstream of or within, ISO
